# salicylic acid pharmacodynamics pathway

Organism: Rattus norvegicus
Source: Rat Genome Database Pathway Ontology annotations
Evidence codes: ISO sequence orthology

The pathway of salicylic acid-target interaction and of the biochemical or physiological responses to drug. Salicylic acid is used in the treatment of pain and inflammation and to reduce fever. Salts and esters of salicylic acid are known as salicylates. Genetic variations can cause differences in the response of the organism to the drug.

Genes annotated directly: ISO from SMPDB (27):
Akr1c3, Alox12, Alox12b, Alox15, Alox15b, Alox5, Cbr1, Cyp2b3, Cyp2c79, Cyp2e1, Cyp2j4, Cyp2u1, Cyp4f18, Cyp4f6, Ephx2, Ggt1, Gpx1, Lta4h, Ltc4s, Pla2g4b, Prxl2b, Ptgds, Ptges, Ptgis, Ptgs1,
Ptgs2, Tbxas1

Identifier: PW:0002458
Parent terms: is a salicylic acid drug pathway
